# protein localization to kinetochore

Organism: Xenopus tropicalis
Source: Gene Ontology annotations
Aspect: biological process
Evidence codes: IBA biological aspect of ancestor; IEA electronic annotation; ISS sequence or structural similarity

Any process in which a protein is transported to, or maintained at, the kinetochore.

Genes annotated directly (6):
- aurkb (aurora kinase B): acts upstream of or within, ISS
- knl1 (kinetochore scaffold 1): acts upstream of or within, IEA | involved in, IBA
- mtbp (MDM2 binding protein): involved in, IBA
- spdl1 (spindle apparatus coiled-coil protein 1): acts upstream of or within, IEA; ISS
- ttk (TTK protein kinase): involved in, IBA
- zwilch (zwilch kinetochore protein): involved in, IBA

Further genes annotated to more specific terms (2):
kntc1, rcc2

Identifier: GO:0034501
Synonyms: protein localisation to kinetochore
Parent terms: is a protein localization to chromosome, centromeric region; is a protein localization to condensed chromosome
Child terms with annotated genes: chromosome passenger complex localization to kinetochore (1); protein localization to kinetochore involved in kinetochore assembly (1)
